Organism: Canis lupus familiaris
Source: Gene Ontology annotations
Aspect: biological process
Evidence codes: IBA biological aspect of ancestor; IEA electronic annotation

Genes annotated directly (1):
- SPATA18 (spermatogenesis associated 18): involved in, IBA; IEA

GO term: mitophagy by internal vacuole formation
The process in which cells degrade mitochondria by inducing a vacuole-like structure which directly engulfs and degrades the unhealthy mitochondria by accumulating lysosomes.
Identifier: GO:0035695
Parent terms: is a autophagy of mitochondrion
